Gene set: early endosome
Species: Homo sapiens
Database: Harmonizome dataset GO Cellular Component Annotations 2023
Description: A membrane-bounded organelle that receives incoming material from primary endocytic vesicles that have been generated by clathrin-dependent and clathrin-independent endocytosis; vesicles fuse with the early endosome to deliver cargo for sorting into recycling or degradation pathways. (Gene Ontology, GO_0005769)
Link: http://amigo.geneontology.org/amigo/term/GO:0005769
Set type: cellular component
Association: gene-cellular component associations from curated gene annotations
Measurement: association by literature curation

Genes (308):
B2M, APPL1, PLD3, VPS28, USP8, CLCN3, CXCR4, STX6, BLTP3B, VPS26B, VPS11, LAMP3, TRAK1, HLA-A, PHB1, FCGR1BP, ZFYVE28, RAB14, AP3S2, BAIAP3, CD274, ATP13A4, HLA-C, OCRL, SLC9A9,
OR51E2, PICK1, AP3M2, ZFYVE16, ATP6V0D1, MAP2K1, SLC11A2, LDLR, MMGT1, RABGAP1L, CMTM6, MARCHF1, TM9SF4, NF2, HLA-F, HLA-E, CLCN4, MARCHF8, LRP6, RAB38, SPHK1, AP4M1, GGA1, PLD4, NSG1,
EPHB1, AP1B1, SYNDIG1, APOA1, SNX4, NAPEPLD, SNX33, PLEKHF1, TMEM163, KIR2DL4, DNER, NTRK2, FIG4, RAB11FIP5, RAB5B, AP1M1, ATP13A3, TRIM3, TMEM230, F2R, LAMP5, KIF16B, ECPAS, PARM1, RAP1A,
ZFYVE26, APP, HLA-G, CAV1, ENTR1, PDLIM4, SNX12, VPS16, TGFBRAP1, LNPEP, HTT, WASH2P, SNX3, ATP6V0D2, TBC1D16, CLTCL1, VIPAS39, BOK, MME, SLC2A13, CD4, CNTNAP2, GGA2, LDLRAP1, WASH4P,
RAB17, FCGR1A, RPS6KC1, ANXA1, CD207, LDLRAD4, ASAH1, RAB29, STEAP2, DOP1B, RAB5A, MGRN1, STX8, TBC1D2B, UBXN6, KIAA0319, VPS26A, MYO5A, LAPTM4B, HLA-B, VPS4A, LMTK2, RAB5C, PLPP2, PLEKHJ1,
WASHC1, TMEM127, PI4K2B, MVB12B, WIPF3, VAMP8, CLN3, KDR, APBB2, IGF2R, AP1S1, ANKFY1, SNX7, GPER1, WASHC3, MTMR4, ADRB1, F3, VPS33A, MICALL1, BACE1, MAP2K2, AP3B2, LLGL1, WDR81,
SNX6, VCAM1, SNX1, AP1G1, PLEKHF2, RABGEF1, PLEKHA3, NSG2, PCSK9, PLA2G4E, APOE, STX7, RAB21, EHD4, EPHA3, DYSF, PICALM, LRP1, HPS6, NELL1, TICAM1, RAB31, NEURL1B, MAPK3, SNX21,
SH3GL2, TPCN1, WLS, HPS5, AP1S2, ATP11B, HSPD1, HFE, WNT3A, SLC5A1, SLC39A14, KREMEN2, CD8B, ZFYVE9, VTI1B, CHMP1A, ALS2, WDFY2, COMMD1, WASH3P, SLC9A3, SNX8, PHETA1, EHD2, RAB32,
F8A1, WASHC4, AP3B1, VAC14, NTRK1, ENTREP1, PXK, WASHC5, MR1, HPS3, ABCB9, SLC9A6, RUBCN, CDC50A, CLN6, WDFY1, USP10, ATP9A, APOC2, APOA4, DAGLA, RAPGEF1, PRDX3, TMEM184A, NEU3,
DTX3L, TSG101, TOM1, PTPN1, PPP1R21, WDR91, VPS8, PIKFYVE, CTNS, KCNH1, SLC30A10, SIGLEC1, RIN3, SNX20, HGS, SORL1, WASHC2C, APOA2, NOX1, DNAJC13, WASHC2A, ATP7A, GRIA1, SORT1, SNX13,
MYO1B, EHD3, CLCN5, RAB4A, PI4K2A, MAPK1, TBC1D3F, WASH6P, ABCB6, ANKRD27, SNX31, CFTR, SLC31A1, AP3S1, LTF, DKK1, RAB22A, AOC3, KCNQ1, PMEPA1, MON2, GGA3, RUFY1, SPAM1, CD22,
OSBPL6, SNX17, AP3D1, ANKRD13B, CLIP3, AP3M1, EEA1, APOC3, RABEP1, TMEM108, VPS35, FZD5, SNX27, FLOT1, UVRAG, EGFR, PHETA2, APOB, RCSD1, IFITM3, EPHA4, MELTF, TLR3, SNX16, EHD1,
F2RL1, MYL1, ITCH, RUSC1, LIPG, PTPN23, AP1S3, VPS33B
